Organism: Caenorhabditis elegans
Source: Alliance of Genome Resources curated wild-type expression (part 2 of 3)
Further genes annotated only to more specific terms: 340

Genes expressed here, continued:
- btbd-10: (Nematoda Life Stage, in situ reporter) PMID:15338614
- gbas-1 (G-protein alpha subunit activating protein gbas-1): (Nematoda Life Stage, in situ reporter) PMID:26659249
- klp-13: (Nematoda Life Stage, in situ reporter) PMID:15338614
- mir-8196.1: (Nematoda Life Stage, in situ reporter) PMID:29481550
- tub-1: (Nematoda Life Stage, in situ reporter) PMID:22683808
- pink-1: (Nematoda Life Stage, in situ reporter) PMID:19251702
- tre-3: (Nematoda Life Stage, in situ reporter) PMID:15338614
- srw-138: (Nematoda Life Stage, in situ reporter) PMID:15338614
- akir-1 (Akirin): (Nematoda Life Stage, in situ reporter) PMID:30036395
- T05H10.1: (Nematoda Life Stage, in situ reporter) PMID:15338614
- spot-1: (Nematoda Life Stage, in situ reporter) PMID:15338614
- nucb-1: (Nematoda Life Stage, in situ reporter) PMID:18629017
- eif-1.A: (Nematoda Life Stage, in situ reporter) PMID:15338614
- isp-1: (Nematoda Life Stage, in situ reporter) PMID:15338614
- nol-6: (Nematoda Life Stage, in situ reporter) PMID:15338614
- sel-8: (Nematoda Life Stage, in situ reporter) PMID:10884418
- gsa-1: (Nematoda Life Stage, in situ reporter) PMID:9203577
- ccr-4: (Nematoda Life Stage, in situ reporter) PMID:16458514
- fan-1: (Nematoda Life Stage, in situ reporter) PMID:17244357
- unc-1 (Band 7 domain-containing protein;Protein unc-1): (Nematoda Life Stage, in situ reporter) PMID:17658257
- dyb-1: (Nematoda Life Stage, in situ reporter) PMID:22131396
- tba-2: (Nematoda Life Stage, expression assay) PMID:27654945
- pde-3: (Nematoda Life Stage, in situ reporter) PMID:15338614
- apm-3: (Nematoda Life Stage, in situ reporter) PMID:15338614
- snt-1 (C2 domain-containing protein;Synaptotagmin-1): (Nematoda Life Stage, in situ reporter) PMID:17321753
- T28D9.1 (uncharacterized protein): (Nematoda Life Stage, in situ reporter) PMID:15338614
- srbc-58: (Nematoda Life Stage, in situ reporter) PMID:15338614
- dyf-11: (Nematoda Life Stage, in situ reporter) PMID:22683808; (Nematoda Life Stage, in situ reporter) PMID:15338614
- daf-19 (RFX-like transcription factor daf-19): (Nematoda Life Stage, in situ reporter) PMID:23586691
- ceh-85: (Nematoda Life Stage, in situ reporter) PMID:17244357
- srxa-7: (Nematoda Life Stage, in situ reporter) PMID:15338614
- otub-3: (Nematoda Life Stage, in situ reporter) PMID:15338614
- aagr-3: (Nematoda Life Stage, in situ reporter) PMID:15338614
- srgp-1: (Nematoda Life Stage, in situ reporter) PMID:15338614; (Nematoda Life Stage, immunohistochemistry) PMID:21059849
- F56C9.10: (Nematoda Life Stage, in situ reporter) PMID:15338614
- gon-1: (Nematoda Life Stage, in situ reporter) PMID:15338614
- gab-1: (Nematoda Life Stage, in situ reporter) PMID:22087002
- R05G6.10: (Nematoda Life Stage, in situ reporter) PMID:24098140
- idhb-1: (Nematoda Life Stage, in situ reporter) PMID:15338614
- nlp-8: (Nematoda Life Stage, in situ reporter) PMID:11717458; (Nematoda Life Stage, in situ reporter) PMID:10676452
- ldp-1: (Nematoda Life Stage, in situ reporter) PMID:15338614
- mksr-1: (Nematoda Life Stage, in situ reporter) PMID:22683808; (Nematoda Life Stage, in situ reporter) PMID:15338614
- pros-1 (Homeobox protein prospero homolog 1): (Nematoda Life Stage, in situ reporter) PMID:17244357; (Nematoda Life Stage, in situ reporter) PMID:23334499
- dnc-2: (Nematoda Life Stage, in situ reporter) PMID:21611156
- fbl-1 (Fibulin-1): (Nematoda Life Stage, in situ reporter) PMID:15338614
- ufd-3: (Nematoda Life Stage, in situ reporter) PMID:15338614
- atg-13: (Nematoda Life Stage, in situ reporter) PMID:19377305
- parg-1: (Nematoda Life Stage, in situ reporter) PMID:17188026
- sru-38 (Serpentine Receptor, class T): (Nematoda Life Stage, in situ reporter) PMID:15338614
- mir-84 (ncRNA): (Nematoda Life Stage, in situ reporter) PMID:29481550
- vps-45: (Nematoda Life Stage, in situ reporter) PMID:15338614
- srx-110: (Nematoda Life Stage, in situ reporter) PMID:15338614
- feh-1: (Nematoda Life Stage, in situ reporter) PMID:11896189; (Nematoda Life Stage, immunohistochemistry) PMID:11896189
- usp-39: (Nematoda Life Stage, in situ reporter) PMID:15338614
- ipla-6: (Nematoda Life Stage, in situ reporter) PMID:15338614
- srb-3: (Nematoda Life Stage, in situ reporter) PMID:15338614
- lin-29: (Nematoda Life Stage, immunohistochemistry) PMID:31164416
- hmg-4: (Nematoda Life Stage, in situ reporter) PMID:17244357
- fkh-9: (Nematoda Life Stage, in situ reporter) PMID:12568714; (Nematoda Life Stage, in situ reporter) PMID:23586691
- slo-2: (Nematoda Life Stage, in situ reporter) PMID:15338614
- vab-7: (Nematoda Life Stage, immunohistochemistry) PMID:11861469
- sec-5: (Nematoda Life Stage, in situ reporter) PMID:15338614
- nas-31: (Nematoda Life Stage, in situ reporter) PMID:15338614
- unc-26: (Nematoda Life Stage, in situ reporter) PMID:15338614
- nlp-6: (Nematoda Life Stage, in situ reporter) PMID:11717458
- tre-4: (Nematoda Life Stage, in situ reporter) PMID:15338614
- acr-12 (AcetylCholine Receptor): (Nematoda Life Stage, in situ reporter) PMID:15990870
- gid-8: (Nematoda Life Stage, in situ reporter) PMID:15338614; (Nematoda Life Stage, in situ reporter) PMID:21611156
- ina-1: (L4 larva Ce, in situ reporter) PMID:31461926; (L1 larva Ce, in situ reporter) PMID:31461926
- R144.10: (Nematoda Life Stage, in situ reporter) PMID:15338614
- vms-1: (Nematoda Life Stage, in situ reporter) PMID:21070972
- srxa-15: (Nematoda Life Stage, in situ reporter) PMID:15338614
- ins-39: (Nematoda Life Stage, in situ reporter) PMID:23539137
- sre-45: (Nematoda Life Stage, in situ reporter) PMID:15338614
- pkd-2: (Nematoda Life Stage, immunohistochemistry) PMID:12411744
- gtr-1: (Nematoda Life Stage, in situ reporter) PMID:23554491
- prk-1: (Nematoda Life Stage, in situ reporter) PMID:15338614
- del-9: (Nematoda Life Stage, in situ reporter) PMID:36342909
- str-111: (Nematoda Life Stage, in situ reporter) PMID:15338614
- F23H11.4: (Nematoda Life Stage, in situ reporter) PMID:16049479
- sop-3: (Nematoda Life Stage, in situ reporter) PMID:11171401
- mec-6: (Nematoda Life Stage, in situ reporter) PMID:12478294
- nlp-15: (Nematoda Life Stage, in situ reporter) PMID:11717458; (Nematoda Life Stage, in situ reporter) PMID:10676452; 1 more
- flp-21: (Nematoda Life Stage, in situ reporter) PMID:28143932
- tceb-3: (Nematoda Life Stage, in situ reporter) PMID:15338614
- swsn-4: (Nematoda Life Stage, in situ reporter) PMID:15338614
- srab-11: (Nematoda Life Stage, in situ reporter) PMID:15338614
- glb-28: (Nematoda Life Stage, in situ reporter) PMID:18844991
- set-4: (Nematoda Life Stage, in situ reporter) PMID:28209779
- mks-3: (Nematoda Life Stage, in situ reporter) PMID:22683808
- tba-1: (Nematoda Life Stage, expression assay) PMID:27654945
- ace-3: (Nematoda Life Stage, in situ reporter) PMID:12911746
- daf-16: (Nematoda Life Stage, in situ reporter) PMID:17244357; (Nematoda Life Stage, in situ reporter) PMID:23586691; 1 more
- fkh-8: (newly molted young adult hermaphrodite Ce, in situ reporter) PMID:37449480; (Nematoda Life Stage, in situ reporter) PMID:12568714
- ifa-1: (Nematoda Life Stage, in situ reporter) PMID:11427699
- lep-5 (ncRNA): (Nematoda Life Stage, RNA in situ) PMID:30956008
- rep-1: (Nematoda Life Stage, in situ reporter) PMID:19090809
- F21G4.1: (Nematoda Life Stage, in situ reporter) PMID:15338614
- rpl-32: (Nematoda Life Stage, in situ reporter) PMID:15338614
- glb-9: (Nematoda Life Stage, in situ reporter) PMID:18844991
- fos-1: (Nematoda Life Stage, in situ reporter) PMID:17244357
- mrps-23: (Nematoda Life Stage, in situ reporter) PMID:15338614
- arl-13: (Nematoda Life Stage, in situ reporter) PMID:15338614
- nte-1: (Nematoda Life Stage, in situ reporter) PMID:15338614
- miz-1: (Nematoda Life Stage, in situ reporter) PMID:15338614
- pelo-1: (Nematoda Life Stage, in situ reporter) PMID:15338614
- F32D8.15: (Nematoda Life Stage, in situ reporter) PMID:18284693
- eor-1: (Nematoda Life Stage, in situ reporter) PMID:21177963
- nlp-21: (Nematoda Life Stage, in situ reporter) PMID:11717458
- haf-7: (Nematoda Life Stage, in situ reporter) PMID:15338614
- mir-41: (Nematoda Life Stage, in situ reporter) PMID:18981266
- srg-41: (Nematoda Life Stage, in situ reporter) PMID:19875417
- rsbp-1: (Nematoda Life Stage, in situ reporter) PMID:19923320; (Nematoda Life Stage, in situ reporter) PMID:22629462; 1 more
- cah-6 (Carbonic anhydrase): (Nematoda Life Stage, in situ reporter) PMID:21435556
- lnp-1: (Nematoda Life Stage, in situ reporter) PMID:18279315
- abl-1: (Nematoda Life Stage, in situ reporter) PMID:17612406; (Nematoda Life Stage, RNA in situ) PMID:15273685
- lsy-27 (Zinc finger protein lsy-27): (Nematoda Life Stage, in situ reporter) PMID:17244357
- hid-1: (Nematoda Life Stage, in situ reporter) PMID:14504222
- nfi-1: (Nematoda Life Stage, in situ reporter) PMID:16242019
- rpl-17: (Nematoda Life Stage, in situ reporter) PMID:15338614
- unc-86: (Nematoda Life Stage, in situ reporter) PMID:26547238; (Nematoda Life Stage, in situ reporter) PMID:23586691
- arr-1: (Nematoda Life Stage, in situ reporter) PMID:15878875; (Nematoda Life Stage, in situ reporter) PMID:15338614
- shw-3: (Nematoda Life Stage, in situ reporter) PMID:19387491
- glb-19: (Nematoda Life Stage, in situ reporter) PMID:18844991
- qui-1 (Protein qui-1): (Nematoda Life Stage, expression assay) PMID:35201977
- scd-1: (Nematoda Life Stage, in situ reporter) PMID:15338614
- Y54F10AL.1: (Nematoda Life Stage, in situ reporter) PMID:15338614
- dgk-4: (Nematoda Life Stage, in situ reporter) PMID:15338614
- klp-4: (Nematoda Life Stage, in situ reporter) PMID:15338614; (Nematoda Life Stage, in situ reporter) PMID:22855524
- memo-1 (Protein MEMO1;Protein memo-1 homolog): (adult Ce, in situ reporter) PMID:28085666
- pqbp-1.1: (Nematoda Life Stage, in situ reporter) PMID:15338614; (Nematoda Life Stage, in situ reporter) PMID:19119319
- twk-40: (Nematoda Life Stage, in situ reporter) PMID:35482723
- cwc-15: (Nematoda Life Stage, in situ reporter) PMID:21611156
- C37C3.2 (Eukaryotic translation initiation factor 5): (Nematoda Life Stage, in situ reporter) PMID:15338614
- M106.3: (Nematoda Life Stage, in situ reporter) PMID:15338614
- sax-2: (Nematoda Life Stage, in situ reporter) PMID:15473964
- gpa-12: (Nematoda Life Stage, in situ reporter) PMID:14657363
- gld-1: (Nematoda Life Stage, in situ reporter) PMID:24258276
- uaf-2: (Nematoda Life Stage, in situ reporter) PMID:15338614
- W08F4.3 (Sigma non-opioid intracellular receptor 1): (Nematoda Life Stage, in situ reporter) PMID:15338614
- gasr-8: (Nematoda Life Stage, in situ reporter) PMID:22683808
- srv-1: (Nematoda Life Stage, in situ reporter) PMID:15338614
- acr-15: (Nematoda Life Stage, in situ reporter) PMID:17612406
- tiar-1: (Nematoda Life Stage, in situ reporter) PMID:15338614
- sra-25: (Nematoda Life Stage, in situ reporter) PMID:15338614
- unc-108: (Nematoda Life Stage, in situ reporter) PMID:18256195
- gpd-2: (Nematoda Life Stage, in situ reporter) PMID:15338614
- rnr-1 (Ribonucleoside-diphosphate reductase large subunit): (Nematoda Life Stage, in situ reporter) PMID:15338614
- myrf-1: (Nematoda Life Stage, in situ reporter) PMID:15338614
- ostd-1: (Nematoda Life Stage, in situ reporter) PMID:15338614
- ncs-7: (Nematoda Life Stage, in situ reporter) PMID:22087002; (Nematoda Life Stage, in situ reporter) PMID:25653349
- fkh-7: (Nematoda Life Stage, in situ reporter) PMID:23586691; (Nematoda Life Stage, in situ reporter) PMID:12568714
- ceh-22: (Nematoda Life Stage, in situ reporter) PMID:16461282
- sod-1 (Superoxide dismutase): (Nematoda Life Stage, in situ reporter) PMID:28322326
- F49H12.4: (Nematoda Life Stage, in situ reporter) PMID:22483941; (Nematoda Life Stage, in situ reporter) PMID:18284693
- kin-14: (Nematoda Life Stage, in situ reporter) PMID:24098140
- unc-13: (Nematoda Life Stage, in situ reporter) PMID:15338614; (Nematoda Life Stage, in situ reporter) PMID:11377834
- unc-130 (Forkhead box protein unc-130): (Nematoda Life Stage, in situ reporter) PMID:21177963
- unc-104: (Nematoda Life Stage, in situ reporter) PMID:11356862; (Nematoda Life Stage, in situ reporter) PMID:15338614
- rga-6: (Nematoda Life Stage, in situ reporter) PMID:15338614
- hmg-6: (Nematoda Life Stage, in situ reporter) PMID:16777607
- ari-1.4: (Nematoda Life Stage, in situ reporter) PMID:15338614
- nhr-17: (Nematoda Life Stage, in situ reporter) PMID:15338614; (Nematoda Life Stage, in situ reporter) PMID:16458514
- sgcb-1: (Nematoda Life Stage, in situ reporter) PMID:16480708
- nhr-108: (Nematoda Life Stage, in situ reporter) PMID:17244357
- nhr-66: (Nematoda Life Stage, expression assay) PMID:33259792
- tbc-3: (Nematoda Life Stage, in situ reporter) PMID:18497747
- ser-6: (Nematoda Life Stage, in situ reporter) PMID:18522834
- K08C7.4: (Nematoda Life Stage, in situ reporter) PMID:33978570
- T28D6.4 (Nephrocystin 3-like N-terminal domain-containing protein): (Nematoda Life Stage, in situ reporter) PMID:15338614
- gpa-4: (Nematoda Life Stage, in situ reporter) PMID:34423282
- srh-201: (Nematoda Life Stage, in situ reporter) PMID:29293491
- ppk-2: (Nematoda Life Stage, in situ reporter) PMID:15338614
- Y73F8A.5: (Nematoda Life Stage, in situ reporter) PMID:15338614
- eat-6: (Nematoda Life Stage, in situ reporter) PMID:20442779
- unc-70: (Nematoda Life Stage, in situ reporter) PMID:15338614
- ppm-1.A: (Nematoda Life Stage, in situ reporter) PMID:15338614
- ckk-1: (Nematoda Life Stage, in situ reporter) PMID:12231504
- har-1: (Nematoda Life Stage, in situ reporter) PMID:15338614
- scd-2: (Nematoda Life Stage, in situ reporter) PMID:15338614
- slc-17.2: (Nematoda Life Stage, in situ reporter) PMID:15338614
- daf-2: (all stages Ce, expression assay) PMID:36284093
- F37B4.10 (C2H2-type domain-containing protein): (Nematoda Life Stage, in situ reporter) PMID:17244357
- ida-1: (Nematoda Life Stage, immunohistochemistry) PMID:15180830
- nkb-1: (Nematoda Life Stage, in situ reporter) PMID:24098140
- mab-5: (Nematoda Life Stage, in situ reporter) PMID:17244357; (Nematoda Life Stage, in situ reporter) PMID:21177963
- arl-8: (Nematoda Life Stage, in situ reporter) PMID:15338614
- mdl-1 (Mad-like protein 1): (Nematoda Life Stage, in situ reporter) PMID:21177963
- ncs-1: (Nematoda Life Stage, in situ reporter) PMID:28143932
- grd-6: (Nematoda Life Stage, in situ reporter) PMID:10523520; (Nematoda Life Stage, in situ reporter) PMID:15338614
- drn-1: (Nematoda Life Stage, in situ reporter) PMID:15338614
- nstp-4: (Nematoda Life Stage, in situ reporter) PMID:15338614
- nlp-11: (Nematoda Life Stage, in situ reporter) PMID:11717458; (Nematoda Life Stage, in situ reporter) PMID:10676452
- mir-793: (Nematoda Life Stage, in situ reporter) PMID:18981266
- egl-27: (Nematoda Life Stage, in situ reporter) PMID:21177963
- mstr-1: (Nematoda Life Stage, in situ reporter) PMID:15338614
- osm-10 (Major sperm protein): (Nematoda Life Stage, in situ reporter) PMID:15338614
- blos-1: (Nematoda Life Stage, in situ reporter) PMID:18284693
- C29H12.2: (Nematoda Life Stage, in situ reporter) PMID:15338614
- rnf-5: (Nematoda Life Stage, in situ reporter) PMID:32981418
- sra-39 (Serpentine receptor class alpha-39): (Nematoda Life Stage, in situ reporter) PMID:15338614
- mai-2: (Nematoda Life Stage, in situ reporter) PMID:15338614
- F16A11.1: (Nematoda Life Stage, in situ reporter) PMID:15338614
- hlh-25: (dauer larva Ce, in situ reporter) PMID:26438299; (adult Ce, in situ reporter) PMID:26438299; 1 more
- M03E7.1: (Nematoda Life Stage, in situ reporter) PMID:15338614
- Y19D10A.10: (Nematoda Life Stage, in situ reporter) PMID:15338614
- rap-2: (Nematoda Life Stage, in situ reporter) PMID:15338614
- mapk-15: (Nematoda Life Stage, in situ reporter) PMID:28842414; (Nematoda Life Stage, in situ reporter) PMID:28745435
- xnp-1: (Nematoda Life Stage, in situ reporter) PMID:15338614; (Nematoda Life Stage, in situ reporter) PMID:15328017
- zipt-16: (Nematoda Life Stage, in situ reporter) PMID:15338614
- mdt-15: (Nematoda Life Stage, in situ reporter) PMID:15338614
- mir-83: (Nematoda Life Stage, in situ reporter) PMID:29481550; (Nematoda Life Stage, in situ reporter) PMID:18981266
- akt-2: (Nematoda Life Stage, in situ reporter) PMID:9716402; (Nematoda Life Stage, in situ reporter) PMID:31907982
- srab-9: (Nematoda Life Stage, in situ reporter) PMID:15338614
- zig-4: (Nematoda Life Stage, in situ reporter) PMID:16480708
- glb-18: (Nematoda Life Stage, in situ reporter) PMID:18844991; (Nematoda Life Stage, in situ reporter) PMID:15338614
- rhgf-2: (Nematoda Life Stage, in situ reporter) PMID:22363657
- tep-1: (Nematoda Life Stage, in situ reporter) PMID:15338614
- nhr-46: (Nematoda Life Stage, in situ reporter) PMID:23586691
- nhr-153: (Nematoda Life Stage, in situ reporter) PMID:20460175
- cfh-1: (Nematoda Life Stage, in situ reporter) PMID:15338614
- zig-5: (Nematoda Life Stage, in situ reporter) PMID:15338614
- sra-14: (Nematoda Life Stage, in situ reporter) PMID:29293491; (Nematoda Life Stage, in situ reporter) PMID:15338614
- ngp-1: (Nematoda Life Stage, in situ reporter) PMID:15338614
- tbx-39: (Nematoda Life Stage, in situ reporter) PMID:17244357
- cdgs-1: (Nematoda Life Stage, in situ reporter) PMID:15338614
- viln-1: (Nematoda Life Stage, in situ reporter) PMID:15338614
- clic-1: (Nematoda Life Stage, in situ reporter) PMID:15338614
- F13E6.1: (Nematoda Life Stage, in situ reporter) PMID:15338614
- srz-1: (Nematoda Life Stage, in situ reporter) PMID:15338614
- F13H10.1 (MADF domain-containing protein): (Nematoda Life Stage, in situ reporter) PMID:15338614
- hlh-30: (Nematoda Life Stage, in situ reporter) PMID:15338614
- xbx-5: (Nematoda Life Stage, in situ reporter) PMID:22683808
- lsy-6: (Nematoda Life Stage, in situ reporter) PMID:14685240
- atp-2: (Nematoda Life Stage, in situ reporter) PMID:15338614
- klc-2: (Nematoda Life Stage, in situ reporter) PMID:15338614
- mls-2: (Nematoda Life Stage, in situ reporter) PMID:17244357
- K10B2.4: (Nematoda Life Stage, in situ reporter) PMID:18284693
- ceh-39: (Nematoda Life Stage, in situ reporter) PMID:17244357
- T04B8.5: (Nematoda Life Stage, in situ reporter) PMID:15338614
- ceh-24: (Nematoda Life Stage, in situ reporter) PMID:17244357
- nlp-5: (Nematoda Life Stage, in situ reporter) PMID:10676452
- rnp-9: (Nematoda Life Stage, in situ reporter) PMID:25061667
- cyp-14A3: (Nematoda Life Stage, in situ reporter) PMID:15338614
- ser-1: (Nematoda Life Stage, in situ reporter) PMID:16291940
- ceh-79 (Homeobox domain-containing protein): (Nematoda Life Stage, in situ reporter) PMID:17244357
- abts-2: (Nematoda Life Stage, in situ reporter) PMID:15814591
- ztf-6: (Nematoda Life Stage, in situ reporter) PMID:17244357; (Nematoda Life Stage, in situ reporter) PMID:16777607
- F13A2.4: (Nematoda Life Stage, in situ reporter) PMID:16049479
- akt-1: (all stages Ce, in situ reporter) PMID:31907982; (Nematoda Life Stage, in situ reporter) PMID:9716402
- ncx-4: (Nematoda Life Stage, in situ reporter) PMID:23893482
- pes-7: (Nematoda Life Stage, in situ reporter) PMID:15338614
- smk-1: (Nematoda Life Stage, in situ reporter) PMID:15338614; (Nematoda Life Stage, immunohistochemistry) PMID:16530049; 1 more
- mir-250: (Nematoda Life Stage, in situ reporter) PMID:18981266
- sre-27: (Nematoda Life Stage, in situ reporter) PMID:15338614
- anoh-2: (Nematoda Life Stage, in situ reporter) PMID:15338614
- C17H11.6: (Nematoda Life Stage, in situ reporter) PMID:15338614
- cbp-1: (Nematoda Life Stage, in situ reporter) PMID:15338614
- sma-1: (Nematoda Life Stage, in situ reporter) PMID:16458514
- vab-2: (Nematoda Life Stage, immunohistochemistry) PMID:10619431
- hrg-13: (Nematoda Life Stage, in situ reporter) PMID:15338614
- ceh-18: (Nematoda Life Stage, in situ reporter) PMID:17244357
- let-7: (Nematoda Life Stage, in situ reporter) PMID:18981266; (Nematoda Life Stage, in situ reporter) PMID:23599497
- poml-1: (Nematoda Life Stage, in situ reporter) PMID:22087002
- C33A11.2: (Nematoda Life Stage, in situ reporter) PMID:24098140
- cdh-3: (Nematoda Life Stage, in situ reporter) PMID:9012534
- gid-1: (Nematoda Life Stage, in situ reporter) PMID:15338614
- let-19: (Nematoda Life Stage, in situ reporter) PMID:15338614; (Nematoda Life Stage, in situ reporter) PMID:15073178
- ugt-58: (Nematoda Life Stage, in situ reporter) PMID:15338614
- nlp-12: (Nematoda Life Stage, in situ reporter) PMID:11717458; (Nematoda Life Stage, in situ reporter) PMID:10676452
- ins-25: (Nematoda Life Stage, in situ reporter) PMID:23539137
- dhs-9: (Nematoda Life Stage, in situ reporter) PMID:15338614
- par-1: (Nematoda Life Stage, in situ reporter) PMID:15338614
- egl-44: (Nematoda Life Stage, in situ reporter) PMID:23586691
- glc-4: (Nematoda Life Stage, in situ reporter) PMID:15338614
- srx-105: (Nematoda Life Stage, in situ reporter) PMID:15338614
- syx-6: (Nematoda Life Stage, in situ reporter) PMID:15338614
- smo-1: (Nematoda Life Stage, in situ reporter) PMID:15338614
- ldb-1: (Nematoda Life Stage, in situ reporter) PMID:17244357
- bbs-1 (BBSome complex member BBS1): (Nematoda Life Stage, in situ reporter) PMID:22683808; (Nematoda Life Stage, in situ reporter) PMID:15338614
- swan-2 (WD_REPEATS_REGION domain-containing protein): (Nematoda Life Stage, in situ reporter) PMID:15338614
- pkc-2: (Nematoda Life Stage, northern) PMID:9045693
- nhr-133: (Nematoda Life Stage, in situ reporter) PMID:17244357
- srab-4: (Nematoda Life Stage, in situ reporter) PMID:15338614
- vab-3: (Nematoda Life Stage, in situ reporter) PMID:15338614
- tli-1: (Nematoda Life Stage, in situ reporter) PMID:15338614
- dyn-1: (Nematoda Life Stage, in situ reporter) PMID:15338614
- mnr-1 (Menorin): (Nematoda Life Stage, in situ reporter) PMID:24120132
- cids-1: (Nematoda Life Stage, in situ reporter) PMID:15338614
- dre-1: (Nematoda Life Stage, in situ reporter) PMID:15338614; (Nematoda Life Stage, in situ reporter) PMID:17336909
- kcnl-2: (Nematoda Life Stage, in situ reporter) PMID:11997343
- mksr-2: (Nematoda Life Stage, in situ reporter) PMID:22683808
- acc-4: (Nematoda Life Stage, in situ reporter) PMID:17612406
- sgk-1: (all stages Ce, in situ reporter) PMID:26115433
- ntfc-1: (Nematoda Life Stage, in situ reporter) PMID:15338614
- trxr-2: (Nematoda Life Stage, in situ reporter) PMID:15338614
- grl-6: (Nematoda Life Stage, in situ reporter) PMID:15338614
- abts-4: (Nematoda Life Stage, in situ reporter) PMID:15338614
- str-52: (Nematoda Life Stage, in situ reporter) PMID:29293491
- F13B12.1: (Nematoda Life Stage, in situ reporter) PMID:21611156
- mir-241 (ncRNA): (Nematoda Life Stage, in situ reporter) PMID:18981266
- hsp-3 (Heat shock 70 kDa protein C): (Nematoda Life Stage, in situ reporter) PMID:15338614
- ndk-1: (Nematoda Life Stage, in situ reporter) PMID:23900546; (Nematoda Life Stage, in situ reporter) PMID:15338614
- atf-2: (Nematoda Life Stage, in situ reporter) PMID:17244357
- tbc-16: (Nematoda Life Stage, in situ reporter) PMID:15338614
- ebax-1: (Nematoda Life Stage, in situ reporter) PMID:24012004
- degt-1: (Nematoda Life Stage, in situ reporter) PMID:20512132
- F35D11.3: (Nematoda Life Stage, in situ reporter) PMID:15338614
- anoh-1: (Nematoda Life Stage, in situ reporter) PMID:26061275
- rpm-1: (Nematoda Life Stage, in situ reporter) PMID:15338614
- bris-1: (Nematoda Life Stage, in situ reporter) PMID:15338614
- nssp-7 (Activin_recp domain-containing protein): (Nematoda Life Stage, in situ reporter) PMID:15338614
- gsp-1: (Nematoda Life Stage, in situ reporter) PMID:15338614
- epn-1: (Nematoda Life Stage, in situ reporter) PMID:15338614
- tbc-10: (Nematoda Life Stage, in situ reporter) PMID:15338614
- sad-1: (Nematoda Life Stage, in situ reporter) PMID:15338614
- Y55D9A.2: (Nematoda Life Stage, in situ reporter) PMID:15338614
- egl-5: (Nematoda Life Stage, in situ reporter) PMID:21177963
- odr-2: (Nematoda Life Stage, in situ reporter) PMID:16466809
- pkc-1: (Nematoda Life Stage, in situ reporter) PMID:8132661
- pbrm-1: (Nematoda Life Stage, in situ reporter) PMID:15338614
- nlp-18: (Nematoda Life Stage, in situ reporter) PMID:11717458
- ins-8: (Nematoda Life Stage, in situ reporter) PMID:23539137; (Nematoda Life Stage, in situ reporter) PMID:11274053
- ins-9: (Nematoda Life Stage, in situ reporter) PMID:23539137
- nphp-4 (uncharacterized protein): (Nematoda Life Stage, in situ reporter) PMID:22683808
- cdk-4: (Nematoda Life Stage, in situ reporter) PMID:10518501
- ddl-1: (Nematoda Life Stage, in situ reporter) PMID:22265419
- dhhc-12: (Nematoda Life Stage, in situ reporter) PMID:17244357
- sre-18: (Nematoda Life Stage, in situ reporter) PMID:15338614
- nob-1: (Nematoda Life Stage, in situ reporter) PMID:17244357
- golg-2 (Golgin subfamily A conserved domain-containing protein): (Nematoda Life Stage, in situ reporter) PMID:24098140
- glb-11: (Nematoda Life Stage, in situ reporter) PMID:18844991
- gpc-1: (Nematoda Life Stage, in situ reporter) PMID:15338614
- csb-1: (Nematoda Life Stage, RNA in situ) PMID:12095617
- Y5F2A.4: (Nematoda Life Stage, in situ reporter) PMID:17244357
- nhr-51: (Nematoda Life Stage, in situ reporter) PMID:17244357
- lrp-2: (Nematoda Life Stage, in situ reporter) PMID:15338614
- gei-3: (Nematoda Life Stage, in situ reporter) PMID:17244357
- lurp-1: (Nematoda Life Stage, in situ reporter) PMID:15338614
- prps-1: (Nematoda Life Stage, in situ reporter) PMID:31138122; (Nematoda Life Stage, in situ reporter) PMID:15338614
- C50F4.4: (Nematoda Life Stage, in situ reporter) PMID:18284693
- srlf-3: (Nematoda Life Stage, in situ reporter) PMID:16480708
- rsp-3 (putative splicing factor, arginine/serine-rich 3): (Nematoda Life Stage, in situ reporter) PMID:15338614
- srx-113: (Nematoda Life Stage, in situ reporter) PMID:15338614
- gipc-2: (Nematoda Life Stage, in situ reporter) PMID:15338614
- ech-1.2: (Nematoda Life Stage, in situ reporter) PMID:15338614
- srx-9: (Nematoda Life Stage, in situ reporter) PMID:15338614
- daf-31: (Nematoda Life Stage, in situ reporter) PMID:15338614
- snap-1: (Nematoda Life Stage, in situ reporter) PMID:15338614
- amt-3: (Nematoda Life Stage, in situ reporter) PMID:15338614
- dnc-5: (Nematoda Life Stage, in situ reporter) PMID:15338614
- arl-1: (Nematoda Life Stage, in situ reporter) PMID:15338614
- R05G6.1: (Nematoda Life Stage, in situ reporter) PMID:15338614
- lnkn-1: (Nematoda Life Stage, in situ reporter) PMID:15338614; (Nematoda Life Stage, in situ reporter) PMID:21611156
- glb-13: (Nematoda Life Stage, in situ reporter) PMID:23508993
- R02F2.1: (Nematoda Life Stage, in situ reporter) PMID:15338614
- che-11: (Nematoda Life Stage, in situ reporter) PMID:22683808
- lin-36: (Nematoda Life Stage, in situ reporter) PMID:10393123
- hpo-11: (Nematoda Life Stage, in situ reporter) PMID:15338614
- pnk-4: (Nematoda Life Stage, in situ reporter) PMID:15338614
- cerk-1: (Nematoda Life Stage, in situ reporter) PMID:15338614
- ceh-62: (Nematoda Life Stage, in situ reporter) PMID:17244357
- gei-8 (Nuclear receptor corepressor 1): (Nematoda Life Stage, in situ reporter) PMID:23484030
- srb-10: (Nematoda Life Stage, in situ reporter) PMID:15338614
- unc-101: (Nematoda Life Stage, in situ reporter) PMID:15338614
- gar-3: (Nematoda Life Stage, in situ reporter) PMID:17287516
- ant-1.4: (Nematoda Life Stage, in situ reporter) PMID:15338614
- hinf-1: (Nematoda Life Stage, in situ reporter) PMID:15338614
- twk-2: (Nematoda Life Stage, in situ reporter) PMID:35482723
- rab-37: (Nematoda Life Stage, in situ reporter) PMID:18284693
- F10C2.5: (Nematoda Life Stage, in situ reporter) PMID:35192599
- kap-1: (Nematoda Life Stage, in situ reporter) PMID:15338614
- ceh-19: (Nematoda Life Stage, in situ reporter) PMID:17244357
- blmp-1 (B lymphocyte-induced maturation protein 1 homolog): (Nematoda Life Stage, in situ reporter) PMID:21177963
- tbc-8: (Nematoda Life Stage, in situ reporter) PMID:15338614; (Nematoda Life Stage, in situ reporter) PMID:22654674
- pinn-1: (Nematoda Life Stage, in situ reporter) PMID:15338614
- nlp-1: (Nematoda Life Stage, in situ reporter) PMID:10676452
- kin-19: (Nematoda Life Stage, in situ reporter) PMID:15338614
- npr-16: (Nematoda Life Stage, in situ reporter) PMID:16480708
- octr-1: (Nematoda Life Stage, in situ reporter) PMID:18057198; (Nematoda Life Stage, in situ reporter) PMID:14568548
- dyf-2: (Nematoda Life Stage, in situ reporter) PMID:15338614; (Nematoda Life Stage, in situ reporter) PMID:22683808
- uig-1: (Nematoda Life Stage, in situ reporter) PMID:15338614; (Nematoda Life Stage, in situ reporter) PMID:31042115
- ceh-87: (Nematoda Life Stage, in situ reporter) PMID:17244357
- hmt-1: (Nematoda Life Stage, in situ reporter) PMID:20221439; (Nematoda Life Stage, in situ reporter) PMID:31053883
- nhr-56: (Nematoda Life Stage, in situ reporter) PMID:17244357
- dmd-6: (Nematoda Life Stage, in situ reporter) PMID:23586691
- oxy-5: (Nematoda Life Stage, in situ reporter) PMID:21156009
- paa-1: (Nematoda Life Stage, in situ reporter) PMID:15338614
- ddx-23: (Nematoda Life Stage, in situ reporter) PMID:26601717
- ubc-1: (Nematoda Life Stage, in situ reporter) PMID:15338614
- ttyh-1: (Nematoda Life Stage, in situ reporter) PMID:15338614
- srt-65: (Nematoda Life Stage, in situ reporter) PMID:15338614
- lrk-1: (Nematoda Life Stage, in situ reporter) PMID:19251702
- D2007.2: (Nematoda Life Stage, in situ reporter) PMID:15338614
- snr-5: (Nematoda Life Stage, in situ reporter) PMID:15338614
- nhr-228: (Nematoda Life Stage, in situ reporter) PMID:17244357
- F10E7.9: (Nematoda Life Stage, in situ reporter) PMID:11997343
- nhr-20 (Nuclear hormone receptor family member nhr-20): (Nematoda Life Stage, in situ reporter) PMID:15338614

Structure: tail neuron
neuron with its cell body situated in the tail, posterior to rectum.
Identifier: WBbt:0006759
Parent terms: is a neuron; part of tail ganglion
Child terms with annotated genes: dorsal-rectal ganglion neuron (124); lumbar neuron (475)
